endothelial progenitor cell
Homo sapiens, Harmonizome dataset TISSUES Text-mining Tissue Protein Expression Evidence Scores

A controversial and hypothetical population of rare cells believed to circulate in the blood with the ability to differentiate into endothelial cells, the cells that make up the lining of blood vessels. (BRENDA Tissue and Enzyme Source Ontology, BTO_0004093)

Set type: tissue
Association: protein-tissue associations from automated text-mining of biomedical literature
Measurement: association by text-mining

Genes (217):
PROM1, KDR, CD34, HBA1, HBA2, CXCL12, NOS3, VEGFA, CDH5, VWF, MCAM, EPC2, AKT1, FN1, MAEA, FLT1, CRP, CXCR4, ANGPT1, ANXA5, MMP9, FTSJ3, FGF2, SELE, GLB1,
MED30, ANGPT2, CCR4, VCAM1, MED11, PGF, HIF1A, ICAM1, APOE, ID1, SOD2, CASP3, THBD, SELPLG, TNFSF15, MED9, STIM1, THY1, HMOX1, EPOR, CXCL8, TSPO, SIRT1, DECR1, DPP4,
ACE, JAK2, MED14, IGF1, ILK, FGF1, KITLG, MMP2, PPARG, SH2B3, ITGAM, SPTA1, THBS1, PDE5A, EPHB4, CSF2, MED19, TNF, VEGFC, ZNF32, CCL2, PLAT, CXCR2, NOTCH1, APOA1,
EPO, BAX, SELP, CAP2, CD68, MEAF6, F8, ORAI1, TRPC1, EFNB2, BMP2, INS, MED27, PNPLA4, ETV2, ACKR3, GCH1, MTARC1, NUDT5, BRPF1, SEBOX, TIE1, ESAM, MIR221, ENAM,
MED13L, CSF3, NANOG, TAGLN, VASP, IL6, ADM, ITGA4, SERPINE1, AGER, BGLAP, NES, UTS2R, PIGF, TNFRSF25, COL18A1, TGFB1, HEY1, SH2B2, MX1, RAPGEF3, FICD, NOX4, TIMP1, MGARP,
LPA, CAV1, LYVE1, THPO, TBX1, HMBOX1, F3, TMSB4X, CDK8, MTOR, TERT, PDGFB, FJX1, CD44, MIR27B, ANG, AGTR1, EGFL7, CYP4Z1, PDGFC, CAP1, CCN1, GBP1, PIK3R2, CLDN5,
FOXO1, OLR1, MED15, LPAL2, ING5, ALB, DDAH2, MED4, SGMS2, IFI6, CYP4A11, HAMP, PRDX2, NR3C2, WNT11, PTGIR, TK1, JAG1, GPD1L, PTGIS, DNTT, BMPR2, MED23, MED13, GPX1,
CAT, SPP1, GP1BA, KLK1, GJA1, RAC3, CDKN2A, RAC1, KNG1, FLT3, CLEC5A, KLKB1, PCNA, VEGFB, MON2, PPP2R3A, HOXA9, IL10, CCND1, MIR31, KAT6A, KLF4, MIR148B, PTGS2, CXCL16,
IFI44L, GATA4, MIF, MIR21, POU1F1, ENG, PRDX3, HTR2B, DICER1, BRD1, DLL4, FOXJ2, OAS2, ORAI2, GSK3B, APLN, SHH
